# CUC2 binding targets

Organism: Arabidopsis thaliana
Source: Plant Cistrome DAP-seq (O'Malley et al. 2016)
Assay: DAP-seq on PCR-amplified, unmethylated leaf genomic DNA
Peaks: 2466
Target rule: peak summit from 1,000 bp upstream to 200 bp downstream of the gene start

Genes with a peak near their start (734):
3BETAHSD/D1, ABAP1, ABCA3, ABCA7, ABCA8, ABCB17, ABCB3, ABCC10, ABCG35, ABCI16, ABCI9, ACD1, ACHT3, ACR8, ACS8, AGL83, AGL86, AHL1, AIP3, AIRP2, AL7, ALDH3H1, ANAC087, ANNAT4, ANX2,
AOX1B, APK2A, APX3, ARA7, ARI16, ARO1, ASN3, AT1G01170, AT1G01180, AT1G01453, AT1G02540, AT1G02550, AT1G02670, AT1G03670, AT1G03990, AT1G04340, AT1G04380, AT1G05990, AT1G06923, AT1G07190, AT1G08040, AT1G08125, AT1G08790, AT1G11240, AT1G12850,
AT1G12855, AT1G15860, AT1G16770, AT1G16905, AT1G18960, AT1G20520, AT1G20920, AT1G21140, AT1G21350, AT1G22660, AT1G23510, AT1G23520, AT1G23530, AT1G26320, AT1G26390, AT1G26400, AT1G26430, AT1G26650, AT1G26800, AT1G26970, AT1G27050, AT1G27260, AT1G27700, AT1G28040, AT1G28700,
AT1G29020, AT1G29100, AT1G29720, AT1G30755, AT1G30757, AT1G30910, AT1G31550, AT1G31780, AT1G32190, AT1G32250, AT1G32470, AT1G32910, AT1G33530, AT1G33670, AT1G34490, AT1G34575, AT1G35420, AT1G42980, AT1G43666, AT1G47280, AT1G48400, AT1G48510, AT1G48970, AT1G49110, AT1G49610,
AT1G49900, AT1G50070, AT1G50110, AT1G50120, AT1G50870, AT1G52460, AT1G52550, AT1G53550, AT1G53625, AT1G53930, AT1G55210, AT1G55680, AT1G56400, AT1G57565, AT1G58037, AT1G58120, AT1G58122, AT1G60505, AT1G60750, AT1G61440, AT1G61450, AT1G61470, AT1G61688, AT1G61880, AT1G62170,
AT1G62520, AT1G63530, AT1G63535, AT1G64010, AT1G64020, AT1G65130, AT1G65140, AT1G65170, AT1G66130, AT1G66920, AT1G67000, AT1G67020, AT1G67855, AT1G67856, AT1G69630, AT1G70030, AT1G70380, AT1G70470, AT1G70480, AT1G72290, AT1G72620, AT1G73340, AT1G73480, AT1G75090, AT1G76892,
AT1G77480, AT1G78720, AT1G78820, AT1G80150, AT1G80230, AT2G01023, AT2G02410, AT2G02890, AT2G02900, AT2G03610, AT2G05330, AT2G08986, AT2G14500, AT2G15325, AT2G16990, AT2G17740, AT2G18193, AT2G18330, AT2G18860, AT2G19410, AT2G19920, AT2G20360, AT2G20805, AT2G21760, AT2G21920,
AT2G22650, AT2G22660, AT2G23400, AT2G23690, AT2G24550, AT2G26240, AT2G26490, AT2G29040, AT2G29300, AT2G29360, AT2G29780, AT2G29870, AT2G29930, AT2G31990, AT2G32050, AT2G32600, AT2G33300, AT2G33710, AT2G33855, AT2G34030, AT2G34890, AT2G35430, AT2G36200, AT2G37150, AT2G37160,
AT2G37660, AT2G38410, AT2G38420, AT2G38790, AT2G40450, AT2G41150, AT2G41170, AT2G41415, AT2G42180, AT2G42190, AT2G42520, AT2G42910, AT2G43700, AT2G43960, AT2G44360, AT2G45620, AT2G45720, AT2G46170, AT2G47880, AT3G01190, AT3G01202, AT3G01322, AT3G02100, AT3G02590, AT3G03405,
AT3G04150, AT3G04200, AT3G04330, AT3G05150, AT3G05350, AT3G06640, AT3G06880, AT3G06890, AT3G07150, AT3G07570, AT3G08670, AT3G09540, AT3G09550, AT3G11385, AT3G11560, AT3G11770, AT3G12420, AT3G12540, AT3G12850, AT3G13010, AT3G14855, AT3G15040, AT3G15770, AT3G15960, AT3G16175,
AT3G16350, AT3G16510, AT3G16850, AT3G16851, AT3G17530, AT3G18120, AT3G18170, AT3G18670, AT3G18680, AT3G19508, AT3G19615, AT3G19790, AT3G20200, AT3G20220, AT3G20680, AT3G20978, AT3G21338, AT3G21781, AT3G21790, AT3G24250, AT3G26460, AT3G27860, AT3G28510, AT3G28570, AT3G28610,
AT3G28950, AT3G29300, AT3G30705, AT3G43750, AT3G44006, AT3G44755, AT3G45330, AT3G45390, AT3G45760, AT3G46800, AT3G46890, AT3G47180, AT3G47660, AT3G48020, AT3G48180, AT3G48275, AT3G48450, AT3G49051, AT3G49305, AT3G49440, AT3G49725, AT3G50290, AT3G50910, AT3G51320, AT3G51325,
AT3G51360, AT3G51670, AT3G52345, AT3G52350, AT3G53490, AT3G53550, AT3G53940, AT3G54410, AT3G56350, AT3G56360, AT3G56510, AT3G57790, AT3G57950, AT3G58020, AT3G58210, AT3G58250, AT3G58820, AT3G58877, AT3G59240, AT3G59840, AT3G60110, AT3G61300, AT3G62730, AT3G62735, AT3G63270,
AT3G63290, AT3G63360, AT4G00200, AT4G00560, AT4G00780, AT4G00893, AT4G00895, AT4G03290, AT4G03370, AT4G05240, AT4G05260, AT4G05265, AT4G05270, AT4G05310, AT4G05494, AT4G08730, AT4G08740, AT4G09100, AT4G09120, AT4G09130, AT4G09300, AT4G09440, AT4G09940, AT4G09970, AT4G10360,
AT4G10507, AT4G10820, AT4G10860, AT4G11700, AT4G11910, AT4G12065, AT4G13840, AT4G14530, AT4G15040, AT4G16050, AT4G16720, AT4G16745, AT4G17830, AT4G18100, AT4G19580, AT4G20100, AT4G23510, AT4G26370, AT4G26375, AT4G26380, AT4G26830, AT4G27900, AT4G28330, AT4G28430, AT4G29030,
AT4G29905, AT4G30030, AT4G30050, AT4G30310, AT4G30872, AT4G31070, AT4G31330, AT4G31460, AT4G31620, AT4G32785, AT4G32790, AT4G33150, AT4G33860, AT4G34930, AT4G35670, AT4G36610, AT4G36790, AT4G37409, AT4G37710, AT4G37810, AT4G38552, AT4G38560, AT4G38870, AT4G39345, AT4G39530,
AT4G39670, AT5G01215, AT5G02570, AT5G03450, AT5G03452, AT5G04000, AT5G05750, AT5G05880, AT5G07600, AT5G07610, AT5G09560, AT5G09770, AT5G10340, AT5G10660, AT5G11990, AT5G13380, AT5G13810, AT5G14602, AT5G14890, AT5G14990, AT5G15570, AT5G16420, AT5G16920, AT5G17350, AT5G18420,
AT5G18850, AT5G18910, AT5G18920, AT5G22190, AT5G24040, AT5G24879, AT5G24880, AT5G24940, AT5G25320, AT5G25420, AT5G25430, AT5G26100, AT5G26114, AT5G26130, AT5G26300, AT5G28320, AT5G33370, AT5G35610, AT5G37050, AT5G37140, AT5G37220, AT5G37320, AT5G38270, AT5G38386, AT5G38610,
AT5G39390, AT5G40040, AT5G42050, AT5G42490, AT5G42850, AT5G44345, AT5G44375, AT5G44550, AT5G44960, AT5G46105, AT5G46490, AT5G48690, AT5G48710, AT5G49350, AT5G51110, AT5G51260, AT5G52270, AT5G52420, AT5G52780, AT5G53490, AT5G53635, AT5G54130, AT5G55055, AT5G55056, AT5G55060,
AT5G55110, AT5G55840, AT5G57345, AT5G57510, AT5G57730, AT5G60060, AT5G60070, AT5G60080, AT5G60520, AT5G61890, AT5G63690, AT5G64110, AT5G64780, AT5G65130, AT5G65305, AT5G66070, AT5G67540, AT5G67640, ATBETAFRUCT4, ATCHX5, ATL1F, BAG2, BCAT-2, BCS1, BEH1,
BETA-OHASE 1, BG3, BGAL17, BGLU46, BHLH100, BHLH101, BIP3, BLH11, BPS3, BRH1, BUB3.2, CA2, CAF1, CAL, CCL, CDC25, CDG1, CDKC;1, CEN2, ChiC, CID13, CIPK17, CIPK19, CKS, CLE10,
CLE9, CLL1, CLPR4, CNGC16, CPK29, CRD1, CRF8, CRK13, CRK36, CSLB01, CYCA3;3, CYP704B1, CYP711A1, CYP71B38, CYP76C2, CYP86C2, CYP86C3, DAZ2, DBR1, DCL4, DES-1-LIKE, DJ1A, DPD1, DPE1, DRT112,
EC1.2, ECHIA, EDA36, EIR1, EMB1270, EMB1467, emb2731, EMB2758, ERO1, ESP, EXPA10, FHY1, FIP2, FLS5, G3Pp2, GAD5, GATA23, GER1, GFAT, GGP3, GGPS2, GH9B16, GL2, GLP4, GLTP1,
GNA1, GSTF12, GSTF7, GSTU14, GUT15, HA8, HAL3A, HB16, HB2, HCF173, HDG7, HEMB1, hemf2, HIR2, HLS1, HO4, HR4, IAA18, IAA29, ICK1, IDH-IV, ILL5, IPT2, KLCR1, KPL,
LBD5, LCR38, LCR54, LTL1, MAP2B, MAP65-2, MC5, MEB1, MGD1, MIF3, MIOX2, MIR156h, MIR164a, MIR164c, MIR822, MIR847, ML3, MYB16, MYB49, MYB85, NAC010, NAC052, NAC070, NAC083, NEK4,
NF-YB3, NFD4, NHL25, NIC2, NIC3, NIP1;2, NMT1, NRPD1A, NTL, NUDT10, OBP4, OFP17, OFP4, OPR2, OPT5, OTP86, p24beta2, PAB1, PAP1, PDE337, PDK1, PDLP8, PERK11, PERK14, PHOT1,
PHV, PIMT1, PIN1, PIPK11, PLL5, PPa5, PPH, PPR336, PRK, PSF2, PTAC16, PTEN1, PTR5, PUP6, PWD, PYL3, RALFL19, RBOHB, RCAR1, RD19, REM22, RFC1, RGP3, RIC5, RKD4,
RLM1, RLP20, RLP30, RLP36, RLP50, RLP55, ROPGEF10, ROPGEF8, ROPGEF9, RPN12b, RR20, RWA1, SAL2, SAP7, SAUR20, SCE1, scpl29, scpl36, SDH1-2, SEC15A, SGR2, SHH1, SK13, SK21, SK42,
SK8, SLAH1, SLK2, SmD3, SPPL5, SRP2, STP6, SUMO1, TAPX, TASIR-ARF, THH1, TIM17-1, TPS02, TRXF2, TSD2, TUB4, U49.1, U6-29, UGD2, UGLYAH, UGT76C1, UMAMIT20, UNE14, UXS3, VSR7,
WAK5, WIH3, WOX10, WRKY75, XND1, XTH18, XTH19, XTH21, YSL2

Family: NAC
Product: NAC (No Apical Meristem) domain transcriptional regulator superfamily protein
GEO sample: GSM1925581
